GO0019205 nucleobase containing compound kinase activity
Mus musculus, miEAA, miRWalk GO mature

microRNAs (6):
mmu-miR-30a-5p mmu-miR-15a-5p mmu-miR-7b-5p mmu-miR-9-5p mmu-miR-181b-5p mmu-miR-223-3p
